# Lymphopenia

Organism: Homo sapiens
Source: Harmonizome dataset DISEASES Text-mining Gene-Disease Association Evidence Scores 2025
Set type: disease
Association: gene-disease associations from automated text-mining of biomedical literature
Measurement: association by text-mining

A leukopenia that is the condition of having an abnormally low level of lymphocytes in the blood. (Human Disease Ontology, DOID_614)

Genes (1304):
CD4, CD8A, CRP, IL6, IL7, ACE2, IFNG, IL2, IL10, TNF, CD19, IL1B, GPT, CXCL10, CSF3, FCGR3A, FCGR3B, ALB, IL15, CXCL8, CCL3, IL7R, CSF2, IFNA1, FOXP3,
CD27, CCL2, CD28, IL17A, IL4, PTPRC, TMPRSS2, IFNB1, CD38, IL1A, CD69, SELL, CCR7, NCAM1, RAG1, CTLA4, F2, CKMT2, CKMT1B, CKB, CKM, PRF1, CD274, IL18, F3,
RAG2, IL2RA, CD52, TGFB1, GZMB, HAVCR2, CD40LG, S1PR1, ACE, KLRC1, TLR7, CCL4, PDCD1, TNFSF13B, ITGAM, CD80, B3GAT1, CD86, DOCK8, STAT1, CD40, CCL5, IL5, LCK, CXCR3,
CD44, IL9, ITGAX, FASLG, IL13, CXCL9, NPPB, FURIN, FAS, TNFRSF9, TLR3, IL2RG, MTOR, JAK1, STAT3, S1PR5, IFNA2, IRF3, SH2D3A, CR2, GPT2, TBX21, CXCR5, CD34, JAK3,
ZAP70, AGT, TLR4, NFKB1, CD5, S1PR3, PIK3C2A, BTK, IFIH1, BSG, GIMAP5, LAG3, STAT5B, ICOS, TNFRSF4, REN, CCR6, SPHK2, CCR5, S1PR4, IFNAR1, BCL2, CXCR4, KLRK1, CCRL2,
TNNI3, AKT1, CD276, IL22, TLR9, STAT5A, ADA, PIK3CD, IRF7, ICAM1, DCLRE1C, CD247, IL6R, SLAMF1, KLRG1, DPP4, LAMP1, SH2D3C, MPO, GATA2, IL2RB, MYD88, TNFRSF13C, CXCL12, AOC3,
KIT, PIK3CA, PPP1CA, IDO1, NHEJ1, CD2, IL3, IFNA17, TP53, SPHK1, S1PR2, ITGAE, NLRP3, PIK3CG, CCL7, TIGIT, JAK2, TYK2, HLA-A, PIK3CB, WAS, TLR2, BCR, TLR8, SIGLEC1,
CTSL, KLRD1, CD22, NCR1, PECAM1, MB, CD68, TNFRSF1A, FLT3LG, MX1, AAK1, ISG15, EOMES, CGAS, SPN, TNFRSF18, ENTPD1, EGFR, CCR2, AIRE, IFNA5, IL3RA, TNFRSF13B, IFNA4, BCL2L11,
FOXN1, IFNA21, B2M, IFNA6, IFNA8, IFNA10, IFNA14, IL33, IFNA7, IFNA16, ERVW-1, IFNA13, IL15RA, LOC102723407, NAALADL1, CASP1, VCAM1, CXCL1, STAT2, FCGR2A, ERBB2, MYOM2, SGPL1, FLT3, ATM,
TRIM21, CD163, ITGA4, PTMA, STK4, ANXA5, TTC7A, CD24, BCL6, CLEC4M, CYP3A4, INS, CSF1, IL1R1, CCL19, C3, VWF, ELANE, IL1RN, CASP3, MAGT1, FCGR1A, MAVS, CD209, FCGR2B,
FUT4, MGMT, PMEL, ADAM17, CD3E, CORO1A, TNFRSF8, HMGB1, NRP1, BCL2L1, CD33, KLRC2, SELP, SDC1, PDCD1LG2, MME, THPO, LIG4, ITGAL, CCL11, KLRB1, TBK1, CTRL, ITK, PSMA7,
ARG1, LTA, CD1D, AGTR1, RASGRP1, CD1C, IFNAR2, GZMA, CXCL13, CXCL11, EPO, CCL8, GNLY, CXCL2, GATA3, HP, LRBA, THBD, SPNS2, PRSS57, CCL20, ACTB, CX3CR1, IFIT1, MATK,
CD3D, IKZF1, AGTR2, VAV1, ADA2, CCL21, TNFSF10, HIF1A, MBL2, IFNGR1, ACKR2, DOCK2, HLA-B, IRF4, AK2, ITGB2, PGM3, PRTN3, NT5E, IDO2, CD70, TFRC, ERVFRD-1, CEACAM8, ANPEP,
CASP8, SYK, GAPDH, IFNL1, RAC2, PRKDC, ERV3-1, CD79A, FCN1, IL17F, HDAC9, SRC, MFSD2B, IL12RB1, MYC, TNFRSF17, SOCS1, SSB, HLA-DRB1, CEP70, OAS1, MMP9, CD3G, PXDN, PXDNL,
CARD11, FGF7, NCR3, ABL1, IRF9, TRAF3, SELE, PARP1, PIK3C3, HLA-E, SLAMF7, JUN, PRDM1, PLCG1, CCR9, SH2D1A, IL21R, CXCR6, CSF1R, LCP2, PTEN, EGF, STAT4, POMC, BTLA,
MOG, IRF1, NELFCD, MCL1, IFITM3, CXCR2, KITLG, DHODH, DHX58, BRAF, C5AR1, CD47, CD7, IRF8, CTSS, PNP, NFKBIA, CTSB, CD226, KCNN3, CALR, FOXO1, CD244, CXCL16, IKBKG,
PF4, TRAF6, ASZ1, KNG1, SERPINE1, CD48, PAX5, MAPK3, HGF, RFXANK, KDR, IL16, AICDA, IGF1, IDH1, RSAD2, ITIH4, H2BC21, EIF2AK2, CCL22, SIRPA, PLAT, TLR1, IFNGR2, CEL,
H3C12, PIK3R1, H3-3B, CD55, PLCG2, IL13RA2, HLA-C, CD79B, IFI27, FGF2, THY1, RIPK1, FLT1, KLF2, GZMK, IL4R, H3-4, SOCS3, H3-5, H3C13, ARG2, INSM2, LOC102723996, MUC1, IFI44L,
UNC13D, XIAP, CCL17, S100A12, CYCS, APOH, SPI1, PCSK7, CYBB, RUNX1, SIRT6, NCR2, NRL, MYSM1, CD83, GIMAP4, SMARCAL1, CD74, DCK, ALK, LTF, NFKB2, IL21, FN1, TLR5,
STING1, STAT6, GPRC5D, IL10RA, MBP, TNFSF4, IRAK1, TNFSF9, MRC1, GAK, CX3CL1, PVR, CD46, MASP2, BAX, CARMIL2, TCF7, TSLP, CD6, CIITA, MSLN, CD160, IFITM1, CDK4, CCL25,
ATP4A, CISH, ATP12A, LGALS9, NOD2, GFI1, CASP9, IFIT3, PTGS2, SIRT1, ESR1, TNFSF11, SST, CWC15, LYN, ICOSLG, SERPINA1, REL, CDKN2A, CLEC7A, IKBKB, IFIT2, STXBP2, TBX1, CXCL5,
TNFAIP3, KRAS, IFI44, CTAG1B, HSP90AA1, HSP90AB1, AIM2, FGF8, ITGA2B, IRAK4, CXCR1, FGF6, FYN, GSDMD, CAMP, TNFRSF1B, DNTT, FGF10, FGF17, FGF4, IFNL2, PDGFRB, FGF5, XRCC4, FGF16,
FGF20, FGF22, FGF9, OAS2, CCR1, ICAM3, FGF3, PLG, NKG7, IGLL1, IDH2, WIPF1, MPPE1, RET, FGF18, TK2, C4A, IRF5, RELB, LAT, PCSK5, LTBR, CDC42, CARD9, AFP,
RIPK3, AXL, CD1A, PPIG, CSF3R, CEACAM5, SAA1, IFI6, MADCAM1, ANGPT2, CD59, SELPLG, HAMP, BLNK, RO60, TNFRSF10A, MS4A1, CD81, TLR6, SAA2, CTSG, RORC, FOLH1, GIMAP8, PDGFRA,
MPL, LTB, IFNE, LEP, IL18R1, PRSS2, CD8B, RHOH, HSPA5, APOM, CD1B, NR3C1, ADAMTS13, IFNLR1, CLEC4C, HLA-DRA, PTPN11, UNC93B1, PSMB11, CD1E, CD177, BACH2, IL17RA, TMPRSS4, PPBP,
IL11, TERT, BST2, TTR, XRCC6, RELA, TMC8, HLA-G, IL10RB, BCL10, FLT4, IL6ST, KIR2DL1, PSMB9, FOS, IKBKE, NFE2L2, HAX1, OAS3, IFNK, BRCA1, CTNNB1, MSN, STX11, SERPINC1,
HPRT1, KIR2DL3, TP53BP1, GIMAP6, BIRC5, BATF, SASH3, FCER1G, CCL27, RABIF, NLRC4, MZB1, FOXO3, IL18BP, MAS1L, IKZF3, TEK, LCN2, MALT1, RFX5, PMAIP1, ANGPT1, IL23R, HLA-DQB1, SAMHD1,
PF4V1, SPP1, CCR3, TET2, LILRB1, CD58, XCL1, MLKL, SNRNP70, NCKAP1L, TG, FCGRT, ORM2, EPCAM, CCND1, CHUK, LGALS9C, AREG, NEFL, LGALS9B, PTPN22, WT1, TNFRSF25, ZNF341, NRAS,
MAGEA3, IFNL3, PPARG, ASXL1, SLAMF6, LIF, CD200, ORM1, TPO, RNASEL, HMOX1, ENG, SCARB1, SLC6A19, FADD, ATG5, ARRB2, TREM1, SERPING1, NFATC1, TRNT1, EIF2AK3, CEACAM1, HSPA4, KIR3DL2,
LY75, NOTCH1, LY75-CD302, OSM, FCRL5, MCM4, GATA1, TCF3, NFATC2, RHOA, NR4A1, CTPS1, KLRF1, RFXAP, NTRK1, XRCC5, EBF1, H2AX, CCR4, PPIA, KLK3, LYST, EZH2, IL1R2, TNFRSF14,
ART1, STIM1, GZMH, IRAK3, AHR, RPS6KB1, CDH5, SAMD9L, HDAC2, TGFA, GPX3, MS4A2, NCOR2, IL12RB2, IKZF2, ATG7, BECN1, P2RX7, CFLAR, AGER, ITGB7, G6PC3, PPP1CB, AMBP, PTH,
PROM1, HDAC1, TNFRSF10B, TMPRSS11D, ARRB1, TPMT, ASPG, IMPDH2, NIPAL3, MICB, ATP11C, MEFV, G6PD, RDX, PAX1, MAF, CHEK1, MIF, SLC6A20, SAMD9, TYROBP, GPX6, IL19, IRGM, GPX5,
SCARB2, DNAH8, CD93, FGF13, TNFSF12, GPX2, GPX7, NECTIN4, RBCK1, NOS2, FOXJ1, ACKR4, ORAI1, NIPAL2, SPECC1, MMP8, CD36, BDNF, MX2, GPX8, IGLL5, SLC2A1, EZR, SPDL1, IFITM2,
BCL2L2, PARP2, C4B, KIR3DL1, TICAM1, NCF1, GINS1, NECTIN2, TRADD, UCHL1, DNMT3A, MDM2, NAMPT, BRCA2, MYB, TNFSF14, FOXI3, ITGB1, MAPK1, CR1, PAXX, PTGDR2, MAP3K14, ISG20, CDH1,
IGF1R, HLA-DQA1, RTEL1, ZBTB16, ZBTB7B, RPTOR, ARPC1B, ENPEP, TFPI, USP18, CHD7, LEF1, AVP, ADRB2, THEMIS, TYRP1, CCR10, H2AC18, PLEK, EPHA2, XBP1, XCR1, OASL, NIPAL1, CIDEB,
IL31, DDX53, PRL, H2AC20, HAS2, DKC1, DLL4, CRH, CEBPA, GP2, CXCL3, DNMT1, PTCRA, PSMB8, RPP30, NBN, H6PD, SFTPD, CLEC4G, MET, FCRL4, CXCL17, IGBP1, CCL3L1, IL37,
DUSP5, NUP98, C1R, HCST, ZNF740, C1QA, NCF4, MAP2K1, PGF, ITGA1, TOX, LGALS3, BCL2A1, FKBP1A, ITGB3, CYP1A2, CXCL6, NCF2, SMAD3, TIRAP, NOD1, CLTRN, SIRT2, APOE, RNF31,
MERTK, GRB2, PDGFB, IL32, LOX, GAD2, CDKN1A, TGFBR2, TNFRSF11B, XAF1, CCL13, HDAC6, GSK3B, PLEK2, EIF4EBP1, C1S, CP, RNASEH2A, CCR8, IL26, ADORA2A, VEGFC, C1QB, CHEK2, AIF1,
RAB27A, EDN1, RPS6, TNFSF13, TIMP1, IL27RA, SLC37A4, ADGRG6, IL25, DIABLO, CREB1, GCG, ANXA1, RAD50, SLC39A10, FGFR1, BATF3, HBEGF, VEGFD, GIMAP2, DUSP1, XPO1, RTL10, PGR, THBS1,
MYH14, TXK, C3AR1, MMP2, PADI4, LY9, GLB1, ADIPOQ, AFDN, ABCB1, CCL24, MYBPH, LILRB4, AR, CDK2, SOS1, RNASEH2C, NLRP1, GIMAP7, DICER1, CD72, CYP2C9, WDR1, KRT18, CHGA,
NPM1, LZTFL1, CCL1, KEAP1, TANK, SSTR2, IL38, NOS3, HDAC7, DHX8, DHFR, CD63, CDK6, PLAU, RAD51, PTX3, CYBA, DEF6, CFP, CD9, SPTLC3, KPNA1, PIKFYVE, TPP2, ULBP1,
NF1, EP300, FEZF2, SLC30A10, ANXA8, ROS1, WASF2, GTPBP1, CRKL, NIPAL4, ABCG2, F7, ITGA2, F8, BDKRB1, TRIM25, RASSF5, TRIM33, CLEC6A, KIR2DL4, POLE2, NGF, SPTLC1, ATR, DHFR2,
ID3, PDPN, APOL1, CD207, PTPN2, UBA1, POTEF, RETN, ERCC6, TTC4, SLC39A6, MAGEA1, GBP1, SLC30A1, CYP2D6, IL23A, NAAA, LYZ, HLA-DQA2, ADAR, ENDOU, C5, PROCR, ETS1, SPTLC2,
FABP2, TOMM70, CALM3, FCHO1, SH2D1B, BMP2K, C1QC, UNC119, GYPA, ALPI, TNFSF8, BLK, CBL, DNASE1, FAM3B, VPREB1, RUNX3, INPP5D, CTTNBP2, CRBN, RNASEH2B, ATG16L1, IL13RA1, HCAR2, SIRT7,
LDHA, NIPA2, PREB, TLR10, CD101, EFR3B, ADM, TNFAIP6, IFI16, CYP2C19, SLC39A7, LY96, LMO2, LAIR1, CST3, HSPD1, JAGN1, MAPK8, MPP3, SP7, NFATC3, GIMAP1, CRLF2, ALPG, SBDS,
EPAS1, CASP10, IFNW1, TGFB2, HLA-DPB1, CD84, CEBPE, DGKA, JCHAIN, ALPP, DYNLL1, DPP9, DEFA4, GYPC, IRF2, TYMS, PKM, TNNT2, S100B, MKI67, GRK2, GPR17, FOLR1, PSMB4, CALML5,
TMC6, TRAF2, SGPP1, SMAD2, INSR, CLEC12A, ICAM2, LY6E, IL24, CALML6, CALML4, CDK1, POLE, CALML3, ITPKC, TJP1, RNF168, EIF4E, APP, PYCARD, PTPN6, SOX2, MAP2K7, OCLN, CLEC4E,
HDAC3, SLC30A8, TRIM5, MAPK14, HSP90B1, NCR3LG1, ZNF274, FCN3, LBP, TMPRSS11A, CCL23, ETV6, HOXD13, GFAP, CD200R1, CLTA, PCNA, FCER1A, HLA-DRB5, FOXP1, TBL1X, ULK1, STK3, NHP2, CHIT1,
CEBPB, ZUP1, EPOR, TNFSF18, IL33R, XDH, IL18RAP, CCL18, CAGE1, CCL26, CYP19A1, PI3, CYP2C8, NES, ATG12, CERK, MMP3, AP3B1, SIRT3, PLPP3, RPS6KB2, ATG3, CADM1, CFB, PLA2G2D,
LEPR, ZNF77, EGR1, RCHY1, IFI35, IZUMO1R, FYCO1, NAT10, SPIB, LILRB2, PTPRN, POLA1, FBL, POLE3, KDELR1, DOCK1, PPARGC1A, GSDMA, ALPL, POLE4, HBD, HERC5, CD300A, MDC1, TSC2,
BIRC3, FPR1, PRKCD, RPS19, PDE4A, DDX60, EFNA5, MORC3, NOTCH2, ANXA2, IL17RC, FCER2, CCNL2, CTSD, BCL11B, MT1E, PSTPIP1, MASP1, FCAR, OLR1, MMP1, TCL1A, HMGCR, PDE6B, DNMT3B,
CCND3, CSK, CDKN1B, GPR183, CA9, LDHC, TPCN2, RETNLB, PRKACB, NFIL3, LYVE1, CFTR, KLKB1, TCHP, TINF2, SLC39A14, HLA-DPA1, PRSS16, ID2, IGF2, ENO2, BMF, APAF1, GDF15, KMT2A,
IL17C, LILRA4, KAT2B, CD96
